appendicitis
Homo sapiens, Harmonizome dataset GAD Gene-Disease Associations

A gastrointestinal system infectious disease that involves inflammation and infection of the appendix caused by the blockage of the lumen with a small, hard piece of stool, a foreign body or worms. Mucus backs up in the appendiceal lumen, causing bacteria that live inside the appendix to multiply. The infection has_symptom pain, in the upper abdomen initially and later in the lower abdomen, has_symptom nausea, has_symptom vomiting and has_symptom fever. (Human Disease Ontology, DOID_8337)

Set type: disease
Association: gene-disease associations curated from genetic association studies
Measurement: genetic association by data aggregation from genome-wide association and other genetic association studies

Genes (5):
- CD14 (CD14 molecule)
- IL1B (interleukin 1 beta)
- IL6 (interleukin 6)
- TLR4 (toll like receptor 4)
- TNF (tumor necrosis factor)
